Organism: Caenorhabditis elegans
Source: WormEnrichr library Phenotypes WormBase 2018
Set type: genes associated with a phenotype

Genes (17):
- bus-12 (uncharacterized protein)
- bus-2 (Hexosyltransferase)
- C13C4.6 (MFS domain-containing protein)
- C14H10.3 (Pyridoxal-dependent decarboxylase domain-containing protein 1)
- C26B9.3 (uncharacterized protein)
- C31H5.1 (AB hydrolase-1 domain-containing protein)
- cpt-6 (Choline/carnitine acyltransferase domain-containing protein)
- fubl-1 (K Homology domain-containing protein)
- kola-1 (VWFA domain-containing protein)
- nhr-80 (Nuclear hormone receptor family member nhr-80)
- rml-1 (UTP--glucose-1-phosphate uridylyltransferase)
- sdc-2 (Sex determination and dosage compensation protein sdc-2)
- snf-9 (Sodium-dependent nutrient amino acid transporter 1)
- T04G9.4 (L-aminoadipate-semialdehyde dehydrogenase-phosphopantetheinyl transferase)
- tkt-1 (transketolase)
- Y38C1AB.5 (N-acetylgalactosaminide beta-1,3-galactosyltransferase)
- ykt-6 (synaptobrevin family protein)

Set: pathogen adherence increased WBPhenotype:0002462
